# pneumocystosis

Organism: Mus musculus
Source: Alliance of Genome Resources disease annotations
Evidence codes: IEA electronic annotation

An opportunistic mycosis that is located in lungs, but can also occur in eyes, ears, skin, thyroid, pituitary, palate, parathyroid, esophagus, pleura, heart, liver, spleen, small intestine, adrenals, kidneys, bone marrow, and lymph nodes, has material basis in Pneumocystis jirovecii that effects interstitial and alveolar tissues and has symptom nonproductive cough, has symptom shortness of breath, and has symptom fever.

Associated genes (8):
- Azin1 (antizyme inhibitor 1): marker via orthology, IEA based on Azin1 (Rno)
- C3 (complement component 3): marker via orthology, IEA based on C3 (Rno)
- Ccl12 (C-C motif chemokine ligand 12): marker via orthology, IEA based on CCL2 (Hsa)
- Ccl2 (C-C motif chemokine ligand 2): marker via orthology, IEA based on CCL2 (Hsa)
- Csf2 (colony stimulating factor 2 (granulocyte-macrophage)): marker via orthology, IEA based on Csf2 (Rno)
- H2-Ab1 (histocompatibility 2, class II antigen A, beta 1): marker via orthology, IEA based on RT1-Bb (Rno)
- Muc1 (mucin 1, transmembrane): marker via orthology, IEA based on MUC1 (Hsa)
- Nos2 (nitric oxide synthase 2, inducible): marker via orthology, IEA based on Nos2 (Rno)

Identifier: DOID:11339
Synonyms: Pneumocystis carinii Pneumonia; Pneumocystis jirovecii pneumonia; Pneumocystis pneumonia; Pneumocystis Pneumonias; Pneumocystoses; Pneumocystosis pneumonia
Parent terms: is a opportunistic mycosis; is a pneumonia; is a Fungal Lung Diseases; is a Pneumocystis Infections
